ondansetron
Homo sapiens, DSigDB

Evidence: approved drug, PubChem bioassay activity

Targets (13):
- CHRNB2 (cholinergic receptor nicotinic beta 2 subunit)
- SLC47A2 (solute carrier family 47 member 2): IC50 0.16 uM; IC50 0.3 uM; IC50 6.9 uM
- SLC22A1 (solute carrier family 22 member 1): IC50 20.4 uM
- CHRNB4 (cholinergic receptor nicotinic beta 4 subunit): IC50 27.0 uM
- CYP3A4 (cytochrome P450 family 3 subfamily A member 4): IC50 11.0 uM
- SLC22A3 (solute carrier family 22 member 3): IC50 17.4 uM
- SLC22A2 (solute carrier family 22 member 2): IC50 0.89 uM; IC50 1.7 uM
- SLC47A1 (solute carrier family 47 member 1): IC50 0.01 uM; IC50 0.03 uM; IC50 0.15 uM; IC50 0.16 uM
- CHRNA4 (cholinergic receptor nicotinic alpha 4 subunit)
- CHRNA3 (cholinergic receptor nicotinic alpha 3 subunit): IC50 27.0 uM
- KCNH2 (potassium voltage-gated channel subfamily H member 2): IC50 0.4 uM; IC50 0.81283 uM
- HTR2B (5-hydroxytryptamine receptor 2B): IC50 0.717 uM
- HTR3A (5-hydroxytryptamine receptor 3A): IC50 9e-05 uM; Ki 0.0028 uM; Ki 0.0034 uM
